# t68-liver_female_8w

Organism: Rattus norvegicus (genes given as human orthologs)
Source: Harmonizome dataset MoTrPAC Rat Endurance Exercise Training
Set type: tissue sample
Association: gene-tissue sample association by differential expression of gene across tissue samples
Measurement: gene expression by RNA-seq

rat tissue sample identified by [tissue]_[sex]_[age in weeks] (Molecular Transducers of Physical Activity Consortium)

High expression (155):
ARHGEF3 BDKRB2 EGFLAM MEGF11 KCNN3 DACT1 CTNND2 RGS3 NFYB TRPM3 SPEF1 SAMD13 SLC25A30 HCAR2 FER1L5 VGLL4 HAPLN2 DZIP1L SOCS2 CCDC117 CPA4 CZIB ELAVL2 GRIA4 RFTN2
WNT5A ADAM12 PRKAB1 RPS6KA6 TBCB PRR29 SYNRG LNX1 ARID4A RFLNB XBP1 KCNMA1 ADAM22 STMN3 GP1BB WDR6 ASCL1 DYNC2LI1 UNC5C LDAF1 ABHD17B EFR3B BCDIN3D AMMECR1L G6PD
CWC27 HEMGN CFAP100 KCNAB1 SLC38A1 DHX57 TRIM35 FHDC1 CTR9 NAIF1 WTIP COL5A3 FAR1 HES6 MLF2 SUGP2 ANKMY1 PCGF1 NCAM1 IKZF4 TENT4A STON1 PLEKHH2 NUP42 FBXO46
FBXO39 ROR2 S100A4 GPC1 DNAAF8 SRI PCED1B NDST1 MRPL9 EXOC7 SMARCA1 SUV39H2 NHSL2 AHCTF1 ATXN1L NDOR1 CINP PTPRN2 POLR1G CCDC136 SPTSSB TMEM17 NUP98 SLC4A8 PTCH2
AFAP1L2 MGAT3 KLF7 SLC16A6 TSSK3 ZMYM3 DYSF TMEM184C TRAK1 TXK GPR162 RASGRF2 BIRC2 PCYOX1L MMD LRRC57 CD274 HMOX2 DRAM1 DCLK1 IGSF3 ARRB1 SPAG5 CCDC62 SPG21
TMEM35B HOXA2 GRIN3B PTK7 TXNIP HACL1 EXOSC4 KIF26A GSKIP GTF3C6 PRIMPOL SKI ABR SLC7A7 SYT7 PCNX3 FNBP1 ERMARD TRPS1 FBXO22 SCUBE1 ESYT2 CSTF1 ENDOU LNPEP
AMACR ADAMTSL1 RAB31 TGM4 FOXJ1

Low expression (206):
LMOD2, ADGRG2, SVOP, KBTBD11, RIMKLA, ANKRD6, HIPK4, EDA2R, ALOXE3, BCL6, NXPE3, PIP5K1B, ATP10A, MTCL1, SHISA7, ZBTB47, STX1A, SESTD1, RNF32, CCND1, CHPF, UBAP2, WDR76, RPS6KL1, ETS2,
DNM3, USP43, GSPT2, VPS36, ZBTB7C, RTN4, SLC2A3, ARL4D, TRAPPC2, CCDC69, ERICH5, ZW10, ZBTB21, SERTAD4, UBXN11, ZBTB3, EXOC6B, MAD2L2, NSD2, EXOC8, ISOC1, PAXIP1, RBFOX2, SEMA3E, PTCD2,
NEU1, FOXP2, CYB561, CLDN23, RAD18, DDX27, MEDAG, BTC, TUBB2A, FLOT2, SPTAN1, SEC24B, SLTM, LIN52, KLHL27, SCTR, RNF31, MCM6, RIN1, THNSL1, MAP3K6, PDE4B, CCNE1, SNPH, SPIRE2,
R3HDM1, CROT, TSGA10, ZNF276, TRIOBP, LGI4, ASXL2, TPRN, SUPT16H, ARHGAP21, CEP97, REXO5, NUP93, EIF2B1, FSIP1, TOLLIP, CCDC30, CACNB4, NAB2, CAMSAP2, MME, AIMP2, ZDHHC24, LSG1, SS18,
MTMR11, KPNA5, DHDDS, THAP12, THOC5, EML6, VGLL3, PAPOLG, CCM2L, ZDHHC23, TRAPPC10, GINS2, LIN37, GNPTAB, CR1L, CCDC92, GALNT16, TBX3, PER2, EP400, RELB, UBTD2, MBOAT2, TIGAR, GOT1,
FLCN, MDN1, SNX27, ABCC1, KCND1, SH3GL2, ID2, OSBPL3, INTS3, KDM6B, SNAP29, LNX2, GEMIN5, KAT2A, SCD5, PPP2CB, CRY1, ATP6V1C1, PTGS2, STRIP2, FTSJ3, NUDT11, FAM120B, SLC35E1, TGFBRAP1,
HIRIP3, CCNYL1, MBOAT7, NDUFAF4, ISG20, ID1, TMTC1, PLXNB1, ACTL7A, USP20, KLC2, ARGLU1, AAAS, SEPTIN5, DZIP1, PLXNA3, HYLS1, RFX2, ELK1, EIF2B2, TAF12, NCK2, COL25A1, GALNT18, EDN1,
HERC1, GPATCH11, RYR2, CLDND1, DYNC1LI1, SGSM2, CATSPER2, PARM1, PGAM5, PLA1A, TMEM165, ELP6, SETD1A, SPATA2, DYNC1H1, TBC1D22B, DNAJC11, TGIF1, CEP19, DNAJC2, ARID2, OTUD4, UTP25, CTPS1, WDR12,
TSC22D1, TRAF6, NMT2, DDX21, MEX3B, CELSR2
